nephrotic syndrome type 6
Danio rerio, Alliance of Genome Resources disease annotations

A familial nephrotic syndrome that has material basis in homozygous mutation in the PTPRO gene on chromosome 12p12.

Identifier: DOID:0080384
Synonyms: NPHS6; PTPRO-RELATED CONDITION
Parent terms: is a autosomal recessive disease; is a familial nephrotic syndrome
Evidence codes: IEA electronic annotation

Associated genes (1):
- ptpro (protein tyrosine phosphatase receptor type O): implicated via orthology, IEA based on PTPRO (Hsa)
